Gene list: MP_HYPOLACTATION
Species: Mus musculus
Database: MSigDB 2026.2.Mm, Mammalian Phenotype Ontology
Description: partial failure, or reduced ability to produce or secrete milk from the mammary gland
Exact source: MP:0013716

Members (16):
- Mfge8 (milk fat globule EGF and factor V/VIII domain containing)
- Gpat4 (glycerol-3-phosphate acyltransferase 4)
- Slc30a2 (solute carrier family 30 (zinc transporter), member 2)
- Stat5b (signal transducer and activator of transcription 5B)
- Pxmp2 (peroxisomal membrane protein 2)
- Plgrkt (plasminogen receptor, C-terminal lysine transmembrane protein)
- Erbb3 (erb-b2 receptor tyrosine kinase 3)
- Csn1s1 (casein alpha s1)
- Oas2 (2'-5' oligoadenylate synthetase 2)
- Sirt1 (sirtuin 1)
- Mir31 (microRNA 31)
- Slc30a4 (solute carrier family 30 (zinc transporter), member 4)
- Neurl1a (neuralized E3 ubiquitin protein ligase 1A)
- Skil (SKI-like proto-oncogene)
- Areg (amphiregulin)
- Xiap (X-linked inhibitor of apoptosis)
